GOBP_REGULATION_OF_AMYLOID_PRECURSOR_PROTEIN_CATABOLIC_PROCESS
Mus musculus, MSigDB 2026.2.Mm, GO biological process

regulation of amyloid precursor protein catabolic process

Exact source: GO:1902991

Members (50):
- Rtn2 (reticulon 2 (Z-band associated protein))
- Ntrk2 (neurotrophic tyrosine kinase, receptor, type 2)
- Efna3 (ephrin A3)
- Slc2a13 (solute carrier family 2 (facilitated glucose transporter), member 13)
- Ifng (interferon gamma)
- Pin1rt1 (peptidyl-prolyl cis/trans isomerase, NIMA-interacting 1, retrogene 1)
- Chrna7 (cholinergic receptor, nicotinic, alpha polypeptide 7)
- Sorl1 (sortilin-related receptor, LDLR class A repeats-containing)
- Igf1 (insulin-like growth factor 1)
- Pin1 (peptidyl-prolyl cis/trans isomerase, NIMA-interacting 1)
- Ager (advanced glycosylation end product-specific receptor)
- Spon1 (spondin 1, (f-spondin) extracellular matrix protein)
- Reck (reversion-inducing-cysteine-rich protein with kazal motifs)
- Rtn1 (reticulon 1)
- Abcg1 (ATP binding cassette subfamily G member 1)
- Gsk3a (glycogen synthase kinase 3 alpha)
- Tmed10 (transmembrane p24 trafficking protein 10)
- Ranbp9 (RAN binding protein 9)
- Tnf (tumor necrosis factor)
- Rock1 (Rho-associated coiled-coil containing protein kinase 1)
- Hap1 (huntingtin-associated protein 1)
- Rela (Rela proto-oncogene, NFKB subunit)
- Prnp (prion protein)
- Sp1 (trans-acting transcription factor 1)
- Bin1 (bridging integrator 1)
- Epha4 (Eph receptor A4)
- Abca2 (ATP-binding cassette, sub-family A member 2)
- Clu (clusterin)
- Gsap (gamma-secretase activating protein)
- Gga3 (golgi associated, gamma adaptin ear containing, ARF binding protein 3)
- Dyrk1a (dual-specificity tyrosine phosphorylation regulated kinase 1a)
- Lyn (Lyn proto-oncogene, Src family tyrosine kinase)
- Unc13a (unc-13 homolog A)
- Adam10 (a disintegrin and metallopeptidase domain 10)
- Olfm1 (olfactomedin 1)
- App (amyloid beta precursor protein)
- Picalm (phosphatidylinositol binding clathrin assembly protein)
- Ifngr1 (interferon gamma receptor 1)
- Flot2 (flotillin 2)
- Rtn3 (reticulon 3)
- Gdpd5 (glycerophosphodiester phosphodiesterase domain containing 5)
- Lrrtm3 (leucine rich repeat transmembrane neuronal 3)
- Rtn4 (reticulon 4)
- Casp3 (caspase 3)
- Abca7 (ATP-binding cassette, sub-family A member 7)
- Rps23rg1 (ribosomal protein S23, retrogene 1)
- Rock2 (Rho-associated coiled-coil containing protein kinase 2)
- Csnk1e (casein kinase 1, epsilon)
- Efna1 (ephrin A1)
- Apoe (apolipoprotein E)
